Organism: Homo sapiens
Source: Enrichr library lncHUB lncRNA Co-Expression
Set type: genes whose expression correlates most with the named gene across public RNA-seq samples
Resource: https://amp.pharm.mssm.edu/lnchub/

Genes (100):
- AGO3 (argonaute RISC catalytic component 3)
- ALAS2 (5'-aminolevulinate synthase 2)
- ARHGEF17 (Rho guanine nucleotide exchange factor 17)
- ATG16L2 (autophagy related 16 like 2)
- ATM (ATM serine/threonine kinase)
- C11orf21 (chromosome 11 open reading frame 21)
- C11orf65 (chromosome 11 open reading frame 65)
- CARD8 (caspase recruitment domain family member 8)
- CARF (calcium responsive transcription factor)
- CBL (Cbl proto-oncogene)
- CD160 (CD160 molecule)
- CD226 (CD226 molecule)
- CD96 (CD96 molecule)
- CELF2 (CUGBP Elav-like family member 2)
- CEP85L (centrosomal protein 85L)
- CHD9 (chromodomain helicase DNA binding protein 9)
- CHRDL2 (chordin like 2)
- CHRM2 (cholinergic receptor muscarinic 2)
- CTSW (cathepsin W)
- CYTH4 (cytohesin 4)
- DCX (doublecortin)
- DDX17 (DEAD-box helicase 17)
- DENND5A (DENN domain containing 5A)
- EIF4ENIF1 (eukaryotic translation initiation factor 4E nuclear import factor 1)
- EPB42 (erythrocyte membrane protein band 4.2)
- FCHSD2 (FCH and double SH3 domains 2)
- FNBP4 (formin binding protein 4)
- GCSAML (germinal center associated signaling and motility like)
- GYPA (glycophorin A (MNS blood group))
- GYPB (glycophorin B (MNS blood group))
- GYPE (glycophorin E (MNS blood group))
- HBA1 (hemoglobin subunit alpha 1)
- HBA2 (hemoglobin subunit alpha 2)
- HBB (hemoglobin subunit beta)
- HBD (hemoglobin subunit delta)
- HBM (hemoglobin subunit mu)
- HEMGN (hemogen)
- HSF5 (heat shock transcription factor 5)
- IFIT1B (interferon induced protein with tetratricopeptide repeats 1B)
- KLHDC1 (kelch domain containing 1)
- KLHL33 (kelch like family member 33)
- KLRD1 (killer cell lectin like receptor D1)
- KLRG1 (killer cell lectin like receptor G1)
- KMT2A (lysine methyltransferase 2A)
- KPNA5 (karyopherin subunit alpha 5)
- MARF1 (meiosis regulator and mRNA stability factor 1)
- MBD5 (methyl-CpG binding domain protein 5)
- MPIG6B (megakaryocyte and platelet inhibitory receptor G6b)
- MROH7 (maestro heat like repeat family member 7)
- NLRC3 (NLR family CARD domain containing 3)
- NPAT (nuclear protein, coactivator of histone transcription)
- OR2A42 (olfactory receptor family 2 subfamily A member 42)
- OR2L2 (olfactory receptor family 2 subfamily L member 2)
- OR2L3 (olfactory receptor family 2 subfamily L member 3)
- OR2L5 (olfactory receptor family 2 subfamily L member 5)
- OR2M5 (olfactory receptor family 2 subfamily M member 5)
- OR2T11 (olfactory receptor family 2 subfamily T member 11)
- PARVG (parvin gamma)
- PATL2 (PAT1 homolog 2)
- PI4KA (phosphatidylinositol 4-kinase alpha)
- PNISR (PNN interacting serine and arginine rich protein)
- PPM1F (protein phosphatase, Mg2+/Mn2+ dependent 1F)
- PPP1R12B (protein phosphatase 1 regulatory subunit 12B)
- RASGRP2 (RAS guanyl releasing protein 2)
- RGL4 (ral guanine nucleotide dissociation stimulator like 4)
- RHD (Rh blood group D antigen)
- SENP7 (SUMO specific peptidase 7)
- SERTM2 (serine rich and transmembrane domain containing 2)
- SHANK3 (SH3 and multiple ankyrin repeat domains 3)
- SLFN12L (schlafen family member 12 like)
- SLFN14 (schlafen family member 14)
- SPINK2 (serine peptidase inhibitor Kazal type 2)
- SPTA1 (spectrin alpha, erythrocytic 1)
- STARD9 (StAR related lipid transfer domain containing 9)
- TARBP1 (tRNA guanosine 2 -O-methyltransferase TARBP1)
- TAS2R16 (taste 2 receptor member 16)
- TEX48 (testis expressed 48)
- TNRC6B (trinucleotide repeat containing adaptor 6B)
- TRIM58 (tripartite motif containing 58)
- TRIM66 (tripartite motif containing 66)
- TSPAN32 (tetraspanin 32)
- TTC17 (tetratricopeptide repeat domain 17)
- TTC24 (tetratricopeptide repeat domain 24)
- TUBB1 (tubulin beta 1 class VI)
- TUBE1 (tubulin epsilon 1)
- TUBGCP6 (tubulin gamma complex component 6)
- TUT4 (terminal uridylyl transferase 4)
- XKR3 (XK related 3)
- ZBTB20 (zinc finger and BTB domain containing 20)
- ZBTB44 (zinc finger and BTB domain containing 44)
- ZC3H12B (zinc finger CCCH-type containing 12B)
- ZC3H12C (zinc finger CCCH-type containing 12C)
- ZC3H6 (zinc finger CCCH-type containing 6)
- ZDHHC17 (zDHHC palmitoyltransferase 17)
- ZEB1 (zinc finger E-box binding homeobox 1)
- ZMAT1 (zinc finger matrin-type 1)
- ZNF154 (zinc finger protein 154)
- ZNF292 (zinc finger protein 292)
- ZNF660 (zinc finger protein 660)
- ZNF70 (zinc finger protein 70)

Gene list: CACNA1C-IT1
